Organism: Homo sapiens
Source: Enrichr library Rare Diseases AutoRIF ARCHS4 Predictions
Set type: genes associated with a disease
Resource: https://amp.pharm.mssm.edu/geneshot/

Genes (200):
ABCD1 ACADS ACADVL ACO2 ACP2 ACSS2 ADAM15 ADI1 ADSS1 AFG3L2 AGPAT2 AGPAT3 AKAP1 AKT1S1 ALDH2 ALDH4A1 ANAPC2 ANKRD23 ANKRD9 AP1B1 ARFGAP2 ARHGDIA ARHGEF10L ASB10 ATG9A
ATP2A2 BSG C10orf71 CAMTA2 CAND2 CDC37 CHCHD10 CKM CKMT2 CLCN7 CLIC5 CLPTM1 CLUH CMBL CNNM3 COMTD1 COQ8A CORO6 COX6A2 CPTP CRAT CSNK1D CYC1 DCAF6 DCXR
DHRS7C DMPK DNM2 DUS1L DUSP3 DVL1 DYRK1B EIF4G1 EPN1 ESRRA ETNK2 FASTK FBP2 FBXO40 FBXW5 FHL1 FHL3 FHOD1 FITM1 FLII FYCO1 GAA GAK GAMT GOT1
GPAA1 GPD1L GPS1 GPT GPX4 GRINA GYS1 HACL2 HADHB HHATL HJV HSD3B7 HSPB6 ILRUN ISOC2 JMJD8 KEAP1 KIAA2013 KIF1C KLHL38 LDB3 LDHD LMOD2 LONP1 LRRC14B
MACROD1 MAF1 MAOB MB MCRIP2 MFN2 MGAT1 MGAT4B MLST8 MOGS MYADML2 MYO18A MYOM2 MYOM3 MYOZ1 MYPN NAGLU NAPRT NCLN NELFB NFE2L1 NRAP NUCB1 OBSCN OGDH
PACSIN3 PC PCYT2 PDE4DIP PERM1 PFKFB1 PGAM2 PGM1 PHYH PLEKHM2 PLPP7 PNPLA2 POR PPP1R12C PRKACA PROB1 PTGES2 PTP4A3 PTPA PYGM REEP6 RNH1 RPL3L RXRA SCN4A
SCYL1 SDF4 SDHA SEC16B SGCG SGTA SHISA4 SLC25A1 SLC25A10 SLC25A4 SLC27A4 SLC33A2 SLC38A10 SLC66A2 SMCO1 SMG5 SNTA1 SPATA20 SPR SRL STBD1 STUB1 SYNPO SYPL2 TAOK2
TBC1D9B TBX1 TCAP TCEA3 TESK1 TMBIM1 TMEM129 TMEM250 TMEM38A TMEM63B TNNC1 TNNT1 TOM1 TPCN1 TRDN TRIM54 TRIP10 TXLNB UBTD1 UQCRC1 USP19 WDR81 ZBTB47 ZNF646 ZNF865

Gene list: Coenzyme Q10 deficiency
